GO term: inositol monophosphate 4-phosphatase activity
Species: Danio rerio
Database: Gene Ontology annotations
Description: Catalysis of the reaction:1D-myo-inositol 4-phosphate + H2O = myo-inositol + phosphate.
Identifier: GO:0052833
Parent terms: is a inositol monophosphate phosphatase activity
Aspect: molecular function
Evidence codes: ISS sequence or structural similarity

Genes annotated directly (1):
- inpp5f (inositol polyphosphate-5-phosphatase F): enables, ISS
